# DNA-templated DNA replication maintenance of fidelity

Organism: Candida dubliniensis CD36
Source: Gene Ontology annotations
Aspect: biological process
Evidence codes: IEA electronic annotation

A DNA metabolic process that prevents or corrects errors to ensure that DNA is replicated accurately. Errors can be corrected either by intrinsic DNA polymerase proofreading activity or via mismatch repair.

Genes annotated directly (2):
- CD36_16120 (uncharacterized protein): acts upstream of or within, IEA
- CTF18 (Ctf18p): acts upstream of or within, IEA

Further genes annotated to more specific terms (15):
CAS1, CD36_19720, CD36_40520, CD36_60470, CD36_84980, CSM3, DNA2, MMS22, MPH1, PIF1, RAD51, RNH35, RPN10, SGS1, SMT3

Identifier: GO:0045005
Synonyms: DNA-dependent DNA replication maintenance of fidelity; maintenance of fidelity involved in DNA-dependent DNA replication
Parent terms: is a DNA metabolic process; part of DNA-templated DNA replication
Child terms with annotated genes: replication fork processing (13); mismatch repair involved in maintenance of fidelity involved in DNA-dependent DNA replication (1); cell cycle DNA replication maintenance of fidelity (8)
